Organism: Homo sapiens
Source: Harmonizome dataset GeneRIF Biological Term Annotations
Set type: biological term
Association: gene-biological term associations from literature-supported statements describing functions of genes
Measurement: association by literature curation

Genes (12):
CYP51A1, FDFT1, FDPS, FGF2, MMP13, MMP9, MTOR, NR5A2, RHEB, RSAD2, SREBF2, TRPV3

Set: farnesyl
